# Nystagmus, CTCAE 3.0

Organism: Homo sapiens
Source: DisGeNET, all sources
Class: Finding

Score 0.3 or more (3):
GPR143, RARS1, ABHD12

Score 0.1 to 0.3 (776):
AARS1, ABCB7, ABCA4, ACO2, ACOX1, ADAR, ADD3, ADSL, AHR, ANK1, SLC25A4, APC, ARL3, ASAH1, ASPA, ATM, RERE, ATP1A2, ATP1A3, ATP2B3, ATP5F1A, ATP6V1A, ATP6V1E1, BBS1, BBS2,
BBS4, BCS1L, BDNF, BMP4, FOXL2, BRCA1, BRAF, BRCA2, BUB1B, CFAP410, CA4, CACNA1A, CACNA1B, CACNA1E, CACNA1F, SLC25A20, CAV1, CDH3, CENPE, CHAT, CHN1, LYST, ERCC8, CLCN7, TPP1,
CLTC, CNGB1, CNGA1, CNGA3, COL2A1, COL11A1, COL13A1, COX10, COX15, CRX, CRYAA, CRYBA4, CRYBB1, CRYBB2, CRYGC, CRYGD, CTBP1, CTNNB1, CYP1B1, DARS1, DCC, DCX, DGUOK, DHCR7, DHCR24,
DLAT, DNM1, DNMT1, DPAGT1, DPYD, ATN1, DUSP6, ECHS1, EDNRB, EEF1A2, EEF2, EFNB1, EIF2S3, EPRS1, ERCC1, ERCC2, ERCC3, ERCC4, ERCC5, ERCC6, EXT2, FANCA, FANCC, FANCD2, FANCE,
FANCB, FANCF, FANCG, FBN1, FDXR, FGF8, FGF12, FGFR1, FOXC1, FOXE3, FMR1, FXN, GABRB2, GABRD, GABRG2, GALC, OPN1MW, GJA1, GJA8, GJB1, GNAS, GNAT1, GNAT2, GNB1, GNB3,
GRIA4, GRID2, GRIN2D, GRM6, GTF2E2, GUCA1B, GUCY2D, HSD17B10, HMX1, HPS1, HSD17B4, HSPD1, IDH3A, IDH3B, IFRD1, IGBP1, IMPDH1, ITPR1, ANOS1, KCNA2, KCNB1, KCNC3, KCND3, KCNJ13, KCNMA1,
KIF5A, KIF11, KRAS, L1CAM, LAMB2, LETM1, LIG4, LIM2, LMNB1, LRP4, LRP5, MAF, MAG, MAK, MAN2B1, MC1R, MITF, KMT2A, TRPM1, MOCS1, MOCS2, MPV17, MT-ATP6, MT-ND1, MT-ND2,
MT-ND3, MT-ND4, MT-ND5, MT-ND6, MTRR, MT-TK, MT-TL1, MT-TV, MT-TW, MVK, MYO5A, MYO7A, MYO9A, NAGA, NDP, NDUFA1, NDUFA2, COXFA4, NDUFA6, NDUFA9, NDUFA10, NDUFB3, NDUFB8, NDUFB9, NDUFB10,
NDUFS1, NDUFS2, NDUFS3, NDUFV1, NDUFS4, NDUFS6, NDUFS8, NDUFV2, NEFL, NEK2, NEU1, NFIX, NHS, NPHP1, NRAS, NRL, NTRK2, OCA2, OCRL, OPA1, OPHN1, SIX6, OTX2, PRDX1, PAX2,
PAX6, PCYT1A, PDE6A, PDE6C, PDE6D, PDE6G, PDE6B, PDHA1, PEX1, PEX6, PEX7, PEX10, PEX12, PEX13, PEX14, PHYH, SERPINI1, PITX2, PLP1, PMM2, EXOSC9, POLG, POU3F4, PPP3CA, PRKCG,
PRKD1, MAP2K1, MAP2K2, PRNP, PRPS1, PTPN11, PURA, PEX19, PEX2, PEX5, RAD21, RAD51, RAD51C, RAF1, RAP1A, RAP1B, RASA2, RBP3, OPN1LW, PRPH2, DPF2, RGR, RHO, GRK1, RIT1,
RLBP1, ROM1, RORA, RP9, RP1, RP2, RPGR, RPE65, RRAS, SAG, SALL2, ATXN1, ATXN2, ATXN7, ATXN8OS, SCN1A, SCN3A, SCN8A, SDHA, SDHB, SDHD, SIM1, SKI, SLC1A2, SLC2A1,
SLC18A3, SLC25A1, SMARCA4, SMARCB1, SMARCC2, SMARCE1, SMPD1, SNAP25, SON, SOS1, SOS2, SOX2, SOX3, SOX4, SOX10, SOX11, SPAST, SPG7, SRY, ELOVL4, STXBP1, SURF1, VAMP1, SYT1, TACR3,
TAT, TFAP2A, NR2F1, TTPA, TUB, TTR, TUFM, TULP1, TYR, TYRP1, UBE3A, UCHL1, SLC35A2, USH2A, CLRN1, KDM6A, VHL, BEST1, WFS1, WHCR, NSD2, NELFA, WT1, XRCC1, XRCC2,
XRCC4, YWHAG, RNF113A, ALMS1, KMT2D, IFT88, AP3B2, GAN, MKKS, LZTR1, SMC1A, NAA10, LAGE3, ARID1A, PLA2G6, OGT, OFD1, PRSS12, PEX3, KCNAB2, AP3B1, DEGS1, CASK, TNFSF11, STX16,
GPAA1, TNFRSF11A, PEX11B, DPM1, HESX1, FGF17, SYNGAP1, PROM1, SYNJ1, ST3GAL5, SQSTM1, AP3D1, USP8, SMC3, PRPF4, PRPF3, CTDP1, ARHGEF2, SLC24A1, SLC33A1, LRAT, RAB11B, CACNA2D2, AIMP1, ADGRG1,
LONP1, PLAA, HS6ST1, RECQL4, PEX16, CRIPT, CYP7B1, ATG5, MPDU1, GDF3, IQCB1, RUBCN, SEMA3E, CEP104, IFT140, FRMPD4, DHX38, KIAA0586, KIAA0753, ARNT2, MAFB, SLC12A6, SCO2, NR2E3, DNM1L,
HUWE1, TOPORS, TCIRG1, WARS2, SEMA3A, TUBB3, YAP1, MAD2L2, MERTK, PIBF1, SLC9A6, NOP56, RNASEH2A, SLC35A1, SLC19A2, MAB21L2, PRPF8, GNB5, EBP, CLDN16, PLK4, SDCCAG8, CPLX1, PNPLA6, AFG3L2,
CLP1, IFT27, POLR3A, TREX1, MRAS, CNKSR2, TRAK1, ATF6, RAB18, RPIA, DKK1, TRIM32, NT5C2, SNRNP200, SETX, ZNF423, PMPCA, VPS13A, PACS2, KATNIP, AGTPBP1, RPGRIP1L, SZT2, SYNE1, ARHGEF18,
ATP13A2, CRB1, AP4E1, ZFYVE26, KAT6B, PIK3R5, PIGN, ARL2BP, PLD3, AIPL1, FLRT3, FLRT1, PRPF6, FSCN2, ATXN10, NIPBL, COG4, WHRN, NDUFAF3, SAMHD1, SIN3A, PARS2, MMACHC, NECAP1, NSMF,
PRPF31, TCTN3, IFT54, IFT172, PTPN22, PHGDH, HIBCH, TINF2, SACS, SLC17A5, CNNM4, CYFIP2, B9D1, FOXP1, TUBGCP4, COQ2, BBS9, MMADHC, OSTM1, NDUFAF4, UBE2T, ANKRD11, SNX10, GMPPB, SLC25A24,
SCAPER, KCNK4, IMPG2, SOST, EXOSC3, WDPCP, YARS2, NDUFA13, IFT52, ABHD5, MECR, NDUFAF1, SLC45A2, TACO1, GLRX5, TMEM216, TIMMDC1, PHF21A, MBTPS2, ACTL6B, HIKESHI, TMEM138, LIPT1, PIGT, WWOX,
INPP5K, FGFRL1, NANS, RNF216, ADAMTSL4, NDUFB11, LZTFL1, TMEM106B, PDP1, IL17RD, TRIM44, AHI1, GDAP2, BCOR, NSUN2, NCAPG2, TTC19, MKS1, ADPRS, PHIP, FANCL, ANO10, MTPAP, DARS2, RFWD3,
VPS13D, SETD5, ATAD3A, BBS7, FANCI, SLC29A3, FOXRED1, POMGNT1, CHD7, PEX26, PACS1, IARS2, WDR11, AGK, IFT122, ERMARD, SPATA7, KIZ, TMEM126B, HDAC8, NDUFA12, KLHL7, INPP5E, TWNK, CABP4,
RPGRIP1, SALL4, THOC2, MCOLN1, ARID1B, KIDINS220, AARS2, HECW2, WDR35, CC2D2A, WDR48, KIAA1549, FANCM, GBA2, SLC7A14, EPG5, WDR19, ELOVL5, SLC5A7, NYX, AGBL5, ALX4, PROK2, PRDM16, SLC39A8,
XYLT2, IFIH1, IRF2BPL, SEMA4A, ROBO3, NSD1, SIL1, ARV1, NMNAT1, KLC2, PORCN, TMEM237, CPLANE1, MRPS34, NDUFAF5, CCDC28B, FA2H, SLC52A2, TMEM231, TCTN1, RNASEH2B, SH3TC2, SRD5A3, PALB2, NARS2,
BBS10, ZNF408, HPS6, CSPP1, TCTN2, ALG13, UBA5, L2HGDH, DHDDS, PDZD7, CEP290, OPA3, SPG11, ARMC9, NUBPL, SLC19A3, COL18A1, CLPB, SPRY4, LRMDA, SLC4A11, BRIP1, ADGRV1, DTNBP1, ARL6,
CEP78, FAM161A, RNASEH2C, ANTXR1, PHF6, HPS3, SLX4, NKX6-2, COL25A1, KISS1R, WDR73, USP45, REPS1, ATCAY, ALG2, TUBGCP6, GFM1, PNPT1, UBE3B, LYRM7, SLC25A46, TMEM67, MTRFR, NDUFAF2, CDHR1,
BBIP1, REEP6, CACNA2D4, PIGS, CEP41, PRRT2, IFT43, TOE1, NUS1, TRAPPC6B, ISCA2, TTC8, MTFMT, MICOS13, NDUFA11, SYT2, NAXE, PROKR2, BBS5, ZNF513, NADK2, MPLKIP, NDUFAF6, HGSNAT, A2ML1,
B3GLCT, RDH12, TTBK2, SLC38A8, BEAN1, CLDN19, CEP120, ESCO2, CFAP418, VPS13B, BBS12, LCA5, ARX, ARID2, FCSK, IBA57, VWA3B, ARL13B, SAMD9L, HYLS1, BRAT1, NALCN, RNU12, SLC24A5, SLC13A5,
LAMA1, CCDC141, UNC80, FAM149B1, TMEM240, SLC6A19, RD3, LRIT3, EYS, HCN1, NDUFS7, KIF7, CERKL, AGRN, PCARE, FEZF1, GDF6, GTF2H5, GPR179, CISD2, SDHAF1, ATXN8, PRCD, PET100, RNU4ATAC,
OCLN

UMLS: C1963184
